Relations of Homo sapiens NOMO2 in curated interaction databases, through Pathway Commons

NOMO2 interacts with ARAF (BioGRID) [PMID 36736316]; BRAF (BioGRID) [PMID 36736316]; C9orf78 (BioGRID) [PMID 35241646]; CFTR (IntAct) [PMID 26618866]; CLEC16A (BioGRID) [PMID 36538041]; DNAJB11 (BioGRID) [PMID 33957083]; DNAJC3 (BioGRID) [PMID 33957083]; DSCAM (IntAct) [PMID 35914814]; ESR2 (BioGRID) [PMID 29509190]; ETS1 (IntAct) [PMID 20195357]; EWSR1 (BioGRID) [PMID 24999758]; EXOSC10 (BioGRID) [PMID 15231747]; FBXO38 (BioGRID) [PMID 30804394]; FBXO6 (BioGRID) [PMID 22268729]; FMR1 (IntAct) [PMID 31413325]; KIAA1549 (BioGRID) [PMID 36736316]; LRRC59 (BioGRID) [PMID 34079125]; LRRK2 (IntAct) [PMID 24725412]; MOV10 (BioGRID) [PMID 22658674]; MYC (IntAct/BioGRID) [PMID 21150319, 30415952]; NCLN (BioGRID) [PMID 33961781, 35271311]; NIN (BioGRID) [PMID 28718761]; NXF1 (BioGRID) [PMID 22658674]; PDIA4 (BioGRID) [PMID 34079125]; PLEKHA4 (BioGRID) [PMID 31091453].
NOMO2 interacts with RAF1 (BioGRID) [PMID 36736316]; RPN1 (BioGRID) [PMID 26344197]; SCGB2A2 (BioGRID) [PMID 33961781]; SEC61B (BioGRID) [PMID 34079125]; SLC16A11 (IntAct) [PMID 28666119]; STAT1 (BioGRID) [PMID 21988832]; TAGLN (IntAct) [PMID 32774160]; TGOLN2 (BioGRID) [PMID 35696571]; TMEM106B (BioGRID) [PMID 33545068]; TRIM67 (BioGRID) [PMID 36215168]; UBE3A (IntAct/BioGRID) [PMID 21900206]; VIRMA (BioGRID) [PMID 29507755]; ZRANB1 (BioGRID) [PMID 35944360].
NOMO2 is in a complex with NCLN (IntAct) [PMID 14681455, 32820719, 36261522]; TMEM147 (IntAct) [PMID 14681455, 32820719, 36261522].